Organism: Homo sapiens
Source: Probes & Drugs

Targets (69):
- TP53 (tumor protein p53): biochemical pActivity 4.7
- HTR6 (5-hydroxytryptamine receptor 6): biochemical pActivity 6.77
- ADRA1B (adrenoceptor alpha 1B): antagonist; biochemical pActivity 6.81
- CYP2D6 (cytochrome P450 family 2 subfamily D member 6 (gene/pseudogene)): biochemical pActivity 5.2; cellular pActivity 6.0
- HTR1A (5-hydroxytryptamine receptor 1A): biochemical pActivity 6.77
- ADRA1A (adrenoceptor alpha 1A): antagonist; biochemical pActivity 8.2; cellular pActivity 7.44
- KCNJ5 (potassium inwardly rectifying channel subfamily J member 5): antagonist
- CYP2C19 (cytochrome P450 family 2 subfamily C member 19): biochemical pActivity 6.5; cellular pActivity 5.52
- LMNA (lamin A/C): biochemical pActivity 6.6
- SLC6A2 (solute carrier family 6 member 2): inhibitor; biochemical pActivity 8.2; cellular pActivity 8.49
- CHRM5 (cholinergic receptor muscarinic 5): biochemical pActivity 6.58; cellular pActivity 7.64
- SLC6A3 (solute carrier family 6 member 3): biochemical pActivity 5.5; cellular pActivity 5.83
- HTT (huntingtin): biochemical pActivity 4.6
- HTR4 (5-hydroxytryptamine receptor 4): biochemical pActivity 6.77
- MAPT (microtubule associated protein tau): biochemical pActivity 5.0
- DRD2 (dopamine receptor D2): antagonist; biochemical pActivity 5.24
- DRD1 (dopamine receptor D1): biochemical pActivity 6.41; cellular pActivity 6.42
- HTR7 (5-hydroxytryptamine receptor 7): biochemical pActivity 6.77
- ADRA2A (adrenoceptor alpha 2A): cellular pActivity 6.13
- KCNJ10 (potassium inwardly rectifying channel subfamily J member 10): antagonist; biochemical pActivity 4.6
- KCNH2 (potassium voltage-gated channel subfamily H member 2): biochemical pActivity 5.59
- HTR5A (5-hydroxytryptamine receptor 5A): biochemical pActivity 6.77
- KCNJ6 (potassium inwardly rectifying channel subfamily J member 6): antagonist
- HTR2B (5-hydroxytryptamine receptor 2B): biochemical pActivity 6.77
- CYP2D26: biochemical pActivity 5.72
- HTR3A (5-hydroxytryptamine receptor 3A): biochemical pActivity 6.77
- OPRK1 (opioid receptor kappa 1): biochemical pActivity 6.16
- MTOR (mechanistic target of rapamycin kinase): cellular pActivity 4.61
- HTR3B (5-hydroxytryptamine receptor 3B): biochemical pActivity 6.77
- CHRM4 (cholinergic receptor muscarinic 4): biochemical pActivity 6.16; cellular pActivity 7.46
- THPO (thrombopoietin): biochemical pActivity 4.9
- HRH2 (histamine receptor H2): biochemical pActivity 5.16; cellular pActivity 5.64
- ADRB2 (adrenoceptor beta 2): biochemical pActivity 5.33
- CYP3A4 (cytochrome P450 family 3 subfamily A member 4): biochemical pActivity 4.8
- CYP2D4: biochemical pActivity 4.71
- TSHR (thyroid stimulating hormone receptor): biochemical pActivity 5.1
- HTR2A (5-hydroxytryptamine receptor 2A): biochemical pActivity 6.77
- ADRB1 (adrenoceptor beta 1): biochemical pActivity 4.62
- HTR1B (5-hydroxytryptamine receptor 1B): biochemical pActivity 5.67
- HTR1F (5-hydroxytryptamine receptor 1F): biochemical pActivity 6.77
- PDE4D (phosphodiesterase 4D): biochemical pActivity 5.12
- ADRA1D (adrenoceptor alpha 1D): antagonist; cellular pActivity 6.72
- FTL (ferritin light chain): biochemical pActivity 4.5
- CYP2C8 (cytochrome P450 family 2 subfamily C member 8): biochemical pActivity 4.3
- HTR1D (5-hydroxytryptamine receptor 1D): biochemical pActivity 6.77
- PGRMC1 (progesterone receptor membrane component 1): binding agent
- ADRA2C (adrenoceptor alpha 2C): biochemical pActivity 6.26; cellular pActivity 7.1
- CHRM1 (cholinergic receptor muscarinic 1): biochemical pActivity 6.34; cellular pActivity 7.4
- HTR5BP (5-hydroxytryptamine receptor 5B, pseudogene): biochemical pActivity 6.77
- SLC6A4 (solute carrier family 6 member 4): inhibitor; biochemical pActivity 8.16; cellular pActivity 8.02; drug target
- CACNA1B (calcium voltage-gated channel subunit alpha1 B): cellular pActivity 5.0
- AMPC: biochemical pActivity 4.9
- NPSR1 (neuropeptide S receptor 1): biochemical pActivity 7.1
- HTR2C (5-hydroxytryptamine receptor 2C): degrader, antagonist; biochemical pActivity 7.0; cellular pActivity 7.94
- SIGMAR1 (sigma receptor chaperone 1): binding agent
- CHRM2 (cholinergic receptor muscarinic 2): biochemical pActivity 6.2; cellular pActivity 6.46
- ADRB3 (adrenoceptor beta 3): antagonist
- MC3R (melanocortin 3 receptor): biochemical pActivity 4.96
- HRH1 (histamine receptor H1): antagonist; biochemical pActivity 7.75; cellular pActivity 7.76
- CYP1A2 (cytochrome P450 family 1 subfamily A member 2): biochemical pActivity 4.85
- CHRM3 (cholinergic receptor muscarinic 3): biochemical pActivity 6.26; cellular pActivity 7.1
- DRD3 (dopamine receptor D3): biochemical pActivity 6.29; cellular pActivity 6.98
- KMT2A (lysine methyltransferase 2A): biochemical pActivity 4.8
- MEN1 (menin 1): biochemical pActivity 4.8
- GRIN1 (glutamate ionotropic receptor NMDA type subunit 1): biochemical pActivity 4.62
- RET (ret proto-oncogene): biochemical pActivity 5.56
- ADRA2B (adrenoceptor alpha 2B): biochemical pActivity 6.38; cellular pActivity 7.2
- PMP22 (peripheral myelin protein 22): biochemical pActivity 4.57
- CYP2D3: biochemical pActivity 4.85

Compound: NORTRIPTYLINE
